Organism: Homo sapiens
Source: CellMarker 2.0
Tissue: Liver
Condition: Hepatocellular Carcinoma

Marker genes (4):
- CD40LG (CD40 ligand): review (PMID 35304295)
- SLC4A10 (solute carrier family 4 member 10): review (PMID 35304295)
- RORC (RAR related orphan receptor C): review (PMID 35304295)
- ZBTB16 (zinc finger and BTB domain containing 16): review (PMID 35304295)

Cell type: Mucosa-associated invariant T (MAIT) cell, Liver, Hepatocellular Carcinoma
Cell Ontology: CL:0000940
Papers: Understanding initiation and progression of hepatocellular carcinoma through single cell sequencing. Biochimica et biophysica acta. Reviews on cancer 2022 (PMID 35304295)
